detection of hypoxia (GO:0070483)
Mus musculus, miEAA, GO Annotations indirect mature

microRNAs (1):
mmu-miR-29b-3p
